Relations of Homo sapiens NEDD1 in MSigDB transcription factor motif sets, through Pathway Commons

NEDD1 has its expression controlled by ATF1; CREB1; ELK1.